Organism: Homo sapiens
Source: Probes & Drugs

Targets (8):
- CYP1A2 (cytochrome P450 family 1 subfamily A member 2): biochemical pActivity 5.0
- CYP2C19 (cytochrome P450 family 2 subfamily C member 19): biochemical pActivity 5.0
- CYP2C9 (cytochrome P450 family 2 subfamily C member 9): biochemical pActivity 4.6
- CYP2D6 (cytochrome P450 family 2 subfamily D member 6 (gene/pseudogene)): biochemical pActivity 7.2
- CYP3A4 (cytochrome P450 family 3 subfamily A member 4): biochemical pActivity 5.3
- LMNA (lamin A/C): biochemical pActivity 4.85
- NR1I2 (nuclear receptor subfamily 1 group I member 2): biochemical pActivity 4.9; cellular pActivity 4.85
- TSHR (thyroid stimulating hormone receptor): biochemical pActivity 4.5

Compound: eburnamonine
